Organism: Candida dubliniensis CD36
Source: Gene Ontology annotations
Aspect: molecular function
Evidence codes: IEA electronic annotation

Genes annotated directly (1):
- CD36_08190 (frequenin): enables, IEA

GO term: 1-phosphatidylinositol 4-kinase activator activity
Binds to and increases the activity of 1-phosphatidylinositol 4-kinase.
Identifier: GO:0098744
Parent terms: is a kinase activator activity
